SVIL (supervillin)
Homo sapiens, TransmiR v3, ChIP-seq

Level 1: binding at a predicted promoter (1):
- hsa-mir-12136

Level 2: binding at a promoter supported by high-throughput data (1):
- hsa-mir-4485
